# KCNIP3 (potassium voltage-gated channel interacting protein 3)

Organism: Homo sapiens
Source: ChEA3 tissue library, colon
Content: genes co-expressed with the factor in samples of this tissue

Co-expressed genes (300):
AQP7P2, AQP7P3, TSKS, EVC2, PSD, RAB3IL1, PDE1A, RAMP1, GALNT15, TMEM132C, CASQ1, IRX6, COX7A1, RASGEF1C, SCN4A, C7, RAP1A, ARHGEF25, YBX3, CHURC1-FNTB, SFTPD, PNLIPRP3, TCEA2, CTSF, ANGPTL5,
RP11-497J7.2, RP11-40G16.1, CCDC178, CDC27P2, CDO1, CTD-2026G22.1, ASIP, RP11-169K16.8, AC002985.3, CIDEA, SLN, DGKG, SLC5A7, DRP2, MAP7D1, INMT-MINDY4, DRC1, PPP1R14A, ARPC4-TTLL3, RP3-369A17.6, HFM1, MYOM1, ENOX1, OLFM3, TNNT3,
GKAP1, BAG2, NRG2, CCDC136, HTRA1, CTD-2616J11.11, THPO, GRIK5, CD81, COLEC11, LIPI, CES1P1, RBAK-RBAKDN, MARCHF10, ART5, ZNF385B, FXYD6-FXYD2, CTD-2510F5.6, CLGN, GYPA, CD5L, CAND2, SMIM43, F8, GARIN1B,
NPR1, SOBP, CYP4B1, ARHGAP6, ZEB1, ZNF833P, VIT, SLC26A10P, RP11-15K19.2, MYL2, TMEM179, RP11-797H7.1, NSMCE1, CATSPER3, BEND5, PPP1R12C, TOR1AIP1, SLC2A3P2, PRPH, TRIM63, SARDH, NUMBL, CFAP61, FAM13C, PLAAT5,
SHANK3, FHL1, RP11-530N7.2, RP11-392A14.9, RP11-47G11.2, RALYL, CTD-2265D6.2, MRPS21P1, PCGF7P, UBE2MP1, RCC2P4, MTCO1P55, RP11-126O22.10, RP11-477G18.2, RP11-65E22.2, MTND2P33, AL590762.11, CALD1, RP11-724O16.1, XXBAC-B562F10.12, PHB1P15, DES, PPP3CB, RP11-885L14.1, KRABD1,
RP11-490H24.5, CCDC102A, TMTC1, RAB23, LOXHD1, SYN2, SYN1, WI2-89927D4.1, DMPK, PDLIM7, TRPC1, PAIP1P1, FABP4, PLCL1, RP11-154D3.1, SPDYA, C22orf23, PDGFRL, SLC17A7, ABCC8, COL21A1, TMEM121, RP1-37M3.8, KB-67B5.12, NOVA1,
CC2D2A, PTH1R, RP11-710M11.1, AMYP1, PKIG, BST2, RPS16, SPAG7, SNTA1, GABRR2, GEM, NPTX1, AC007229.3, HNRNPA1P4, NIPAL4, CTF1, DRC11, BTC, EBF3, ANP32B, RP11-346M5.1, S100A6, ARHGAP10, SMTN, ZFP91-CNTF,
AC008074.1, MYL6, WASHC3, PTGER3, ADGRB3, UBE4B, HSD11B1, TUBD1, DUSP26, RPSAP16, RABEPK, RP4-657E11.10, SLC29A1, CCDC181, THSD7B, DCP1B, DIXDC1, KRABD3, DHX40P1, PDZRN4, SUDS3P1, FAM229B, C1orf54, SORCS1, FMO2,
GRIK3, CASC3, PRPF39, RP11-507K12.1, DDX24, DYDC1, UFSP2, AQP7P4, CTTNBP2, CACNA2D1, CHST10, CAP2, KCNK12, DZIP1L, RP11-321N4.5, CHRDL2, DPP6, HOXD3, CDH19, ATP2B2, EBF4, ZNF569, RP11-641A6.5, PCDHAC2, RP4-575N6.2,
PCDHB9, SNRPD2, AC073052.1, TAC1, RALBP1, ADAMTS8, CLTCL1, TBC1D1, SRPK3, MTCL3, TMEM151A, ABCB7, AKT3, CASTOR1, SCMH1, HLF, FGF8, PLCD4, SAXO4, SHLD2P3, MPL, RP11-686D22.7, RBM24, DCLK1, ARHGEF26,
RBMS1P1, JMJD6, KIAA1755, SHC3, XXBAC-B562F10.11, NAE1, SPEG, STIMATE-MUSTN1, ANGPTL4, PMS2P5, GRIN2C, KRT18P25, SEMA4C, HLA-U, AKR1B10P2, CCDC154, SV2A, GNB3, SVIL2P, USP48, SUMO1P4, JAKMIP1, PPP1R3F, RSPO2, SUMO2P1,
RP11-206F17.2, WWTR1, ZFYVE21, CRISPLD1, AFF3, CPXM2, DZIP1, RGPD8, HS3ST2, GID4, SNHG28, ENKD1, IPO7P2, ATN1, ZNF764, STX4, DCHS2, ZBTB47, LAMA2, MYH11, HSPD1P2, FXYD6, CFAP36, RP11-1217F2.1, TRIM9
